Organism: Homo sapiens
Source: MSigDB 2026.2.Hs, GO biological process

Members (125):
GHRHR PLCB1 CPNE5 ZFYVE27 ISLR2 DSCAM AKAP6 GHSR PIM1 MACF1 CDKL5 GHRL MEF2C IGF1 VEGFA TRPV2 MUL1 GH1 GOLGA4 NOTCH1 BMP10 NACA IGF2 BDNF BMPR2
PUM2 ADCY10 ACACB GHRH ERBB4 SMO SMURF1 DLL1 NEDD4L MAP3K13 CXCL12 YAP1 MIR19B1 UNC13A LIMK1 TRPC5 MEGF8 ZP3 MIR548C DISC1 ANAPC2 CD36 INSR PPIB POU4F2
CDK1 CDH2 AGRN TWF2 CPNE9 VIL1 SYT4 PPARD MAPK1 PAK1 ZFPM2 BASP1 SEMA4D SOX15 MAPT SMAD7 CCNB1 EFNA5 SH3PXD2B EDN1 SLC23A2 FGFR2 JUP MAP1B TBX20
MIR199A1 EZR CACNG7 NRG1 L1CAM PROX1 FGF2 BCL11A SHTN1 RIMS2 CAPN3 GHR BMPR1A TBX2 SYT3 ITSN2 RIMS1 SYT17 WT1 PLAA GLI1 GDI1 MIR208A MIR509-1 SEMA7A
MIR204 RUFY3 MIR19A SEMA5A NTN1 LEP MIR590 CPNE6 PRKN AGR2 PLS1 SYT1 ACTN3 TGFBR3 RASAL1 PAFAH1B1 VIM SYT2 NRP1 RBPJ ISLR ADNP MIR222 RNF157 CPNE8

Gene list: GOBP_POSITIVE_REGULATION_OF_DEVELOPMENTAL_GROWTH
positive regulation of developmental growth
Exact source: GO:0048639
